# regulation of reactive oxygen species metabolic process

Organism: Sus scrofa
Source: Gene Ontology annotations
Aspect: biological process
Evidence codes: IBA biological aspect of ancestor; IEA electronic annotation

Any process that modulates the frequency, rate or extent of reactive oxygen species metabolic process.

Genes annotated directly (1):
- COQ7 (coenzyme Q7, hydroxylase): involved in, IBA

Genes annotated directly: involved in, IEA (13):
- ARF4 (ADP ribosylation factor 4)
- STK17A (serine/threonine kinase 17a)
- RNF41 (ring finger protein 41)
- RIPK1 (receptor interacting serine/threonine kinase 1)
- PDK3 (pyruvate dehydrogenase kinase 3)
- PINK1 (PTEN induced kinase 1)
- CYP1B1 (cytochrome P450 family 1 subfamily B member 1)
- LRRK2 (leucine rich repeat kinase 2)
- FOXM1 (forkhead box M1)
- PARL (presenilin associated rhomboid like)
- PID1 (phosphotyrosine interaction domain containing 1)
- TNF (tumor necrosis factor)
- BCO2 (beta-carotene oxygenase 2)

Further genes annotated to more specific terms (55):
- GADD45A (growth arrest and DNA damage inducible alpha)
- ALOX5 (arachidonate 5-lipoxygenase)
- ABCD2 (ATP binding cassette subfamily D member 2)
- TLR6 (toll like receptor 6)
- PIKFYVE (phosphoinositide kinase, FYVE-type zinc finger containing)
- DHFR (dihydrofolate reductase)
- SPHK2 (sphingosine kinase 2)
- CDKN1A (cyclin dependent kinase inhibitor 1A)
- SNCA (synuclein alpha)
- TSPO (translocator protein)
- SLC25A33 (solute carrier family 25 member 33)
- CYBA (cytochrome b-245 alpha chain)
- PAX2 (paired box 2)
- OLR1 (oxidized low density lipoprotein receptor 1)
- RHOA (ras homolog family member A)
- FAS (Fas cell surface death receptor)
- NFE2L2 (NFE2 like bZIP transcription factor 2)
- TGFB1 (transforming growth factor beta 1)
- SOD1 (superoxide dismutase 1)
- SIRT5 (sirtuin 5)
- CCN6 (cellular communication network factor 6)
- DUOXA2 (dual oxidase maturation factor 2)
- ABCD1 (ATP binding cassette subfamily D member 1)
- NOXA1 (NADPH oxidase activator 1)
- ADGRB1 (adhesion G protein-coupled receptor B1)
- SYK (spleen associated tyrosine kinase)
- HIF1A (hypoxia inducible factor 1 subunit alpha)
- TLR4 (toll like receptor 4)
- ARG2 (arginase 2)
- MAPK14 (mitogen-activated protein kinase 14)
- RAB27A (RAB27A, member RAS oncogene family)
- BRCA1 (BRCA1 DNA repair associated)
- HVCN1 (hydrogen voltage gated channel 1)
- GCH1 (GTP cyclohydrolase 1)
- DCXR (dicarbonyl and L-xylulose reductase)
- CLEC7A (C-type lectin domain containing 7A)
- F2 (coagulation factor II, thrombin)
- AGT (angiotensinogen)
- HDAC6 (histone deacetylase 6)
- PRL (prolactin)
- DUOXA1 (dual oxidase maturation factor 1)
- PDGFB (platelet derived growth factor subunit B)
- RIPK3 (receptor interacting serine/threonine kinase 3)
- MYCN (MYCN proto-oncogene, bHLH transcription factor)
- MPV17L (MPV17 mitochondrial inner membrane protein like)
- MMP3 (matrix metallopeptidase 3)
- THBS1 (thrombospondin 1)
- INS (insulin)
- ITGB2 (integrin subunit beta 2)
- ROMO1 (reactive oxygen species modulator 1)
- PDGFRB (platelet derived growth factor receptor beta)
- TYROBP (transmembrane immune signaling adaptor TYROBP)
- F2RL1 (F2R like trypsin receptor 1)
- LOC100513450 (P antigen family member 4)
- SIRT2 (sirtuin 2)

Identifier: GO:2000377
Synonyms: regulation of reactive oxygen species metabolism; regulation of ROS metabolic process
Parent terms: is a regulation of metabolic process
Regulates: regulates reactive oxygen species metabolic process
Child terms with annotated genes: regulation of hydrogen peroxide metabolic process (8); regulation of superoxide metabolic process (11); regulation of reactive oxygen species biosynthetic process (23); negative regulation of reactive oxygen species metabolic process (16); positive regulation of reactive oxygen species metabolic process (31)
